# RP1

Organism: Homo sapiens
Source: Harmonizome dataset Pathway Commons Protein-Protein Interactions
Set type: interacting protein
Association: protein-protein associations from low-throughput or high-throughput protein-protein interaction data
Measurement: association by data aggregation

retinitis pigmentosa 1 (autosomal dominant). This gene encodes a member of the doublecortin family. The protein encoded by this gene contains two doublecortin domains, which bind microtubules and regulate microtubule polymerization. The encoded protein is a photoreceptor microtubule-associated protein and is required for correct stacking of outer segment disc. This protein and the RP1L1 protein, another retinal-specific protein, play essential and synergistic roles in affecting photosensitivity and outer segment morphogenesis of rod photoreceptors. Because of its response to in vivo retinal oxygen levels, this protein was initially named ORP1 (oxygen-regulated protein-1). This protein was subsequently designated RP1 (retinitis pigmentosa 1) when it was found that mutations in this gene cause autosomal dominant retinitis pigmentosa. Mutations in this gene also cause autosomal recessive retinitis pigmentosa. Transcript variants resulted from an alternative promoter and alternative splicings have been found, which overlap the current reference sequence and has several exons upstream and downstream of the current reference sequence. However, the biological validity and full-length nature of some variants cannot be determined at this time.[provided by RefSeq, Sep 2010] (NCBI Entrez Gene Database, 6101)

Genes (1):
APC

Link: http://www.ncbi.nlm.nih.gov/gene/6101
